Gene list: GOBP_TRANSITION_METAL_ION_TRANSPORT
Species: Homo sapiens
Database: MSigDB 2026.2.Hs, GO biological process
Description: transition metal ion transport
Exact source: GO:0000041

Members (92):
- ABCB6 (ATP binding cassette subfamily B member 6 (LAN blood group))
- ABCB7 (ATP binding cassette subfamily B member 7)
- ABCC5 (ATP binding cassette subfamily C member 5)
- AP3D1 (adaptor related protein complex 3 subunit delta 1)
- ARHGAP1 (Rho GTPase activating protein 1)
- ATOX1 (antioxidant 1 copper chaperone)
- ATP13A1 (ATPase 13A1)
- ATP2C1 (ATPase secretory pathway Ca2+ transporting 1)
- ATP2C2 (ATPase secretory pathway Ca2+ transporting 2)
- ATP7A (ATPase copper transporting alpha)
- ATP7B (ATPase copper transporting beta)
- B2M (beta-2-microglobulin)
- CLTC (clathrin heavy chain)
- CUTC (cutC copper transporter)
- CYBRD1 (cytochrome b reductase 1)
- DNM2 (dynamin 2)
- FLVCR1 (FLVCR choline and heme transporter 1)
- FLVCR2 (FLVCR choline and putative heme transporter 2)
- FTH1 (ferritin heavy chain 1)
- FTH1P19 (ferritin heavy chain 1 pseudogene 19)
- FTHL17 (ferritin heavy chain like 17)
- FTL (ferritin light chain)
- FTMT (ferritin mitochondrial)
- HAMP (hepcidin antimicrobial peptide)
- HEPH (hephaestin)
- HFE (homeostatic iron regulator)
- HPX (hemopexin)
- IFNG (interferon gamma)
- ISCU (iron-sulfur cluster assembly enzyme)
- LCN2 (lipocalin 2)
- LMTK2 (lemur tail kinase 2)
- LTF (lactotransferrin)
- MCOLN1 (mucolipin TRP cation channel 1)
- MCOLN2 (mucolipin TRP cation channel 2)
- MELTF (melanotransferrin)
- MIR210 (microRNA 210)
- MMGT1 (membrane magnesium transporter 1)
- MT3 (metallothionein 3)
- PGRMC2 (progesterone receptor membrane component 2)
- RAB11B (RAB11B, member RAS oncogene family)
- REP15 (RAB15 effector protein)
- RYR2 (ryanodine receptor 2)
- SCARA5 (scavenger receptor class A member 5)
- SLC11A1 (solute carrier family 11 member 1)
- SLC11A2 (solute carrier family 11 member 2)
- SLC1A1 (solute carrier family 1 member 1)
- SLC22A17 (solute carrier family 22 member 17)
- SLC25A28 (solute carrier family 25 member 28)
- SLC25A37 (solute carrier family 25 member 37)
- SLC30A1 (solute carrier family 30 member 1)
- SLC30A10 (solute carrier family 30 member 10)
- SLC30A2 (solute carrier family 30 member 2)
- SLC30A3 (solute carrier family 30 member 3)
- SLC30A4 (solute carrier family 30 member 4)
- SLC30A5 (solute carrier family 30 member 5)
- SLC30A6 (solute carrier family 30 member 6)
- SLC30A7 (solute carrier family 30 member 7)
- SLC30A8 (solute carrier family 30 member 8)
- SLC30A9 (solute carrier family 30 member 9)
- SLC31A1 (solute carrier family 31 member 1)
- SLC31A2 (solute carrier family 31 member 2)
- SLC39A1 (solute carrier family 39 member 1)
- SLC39A10 (solute carrier family 39 member 10)
- SLC39A11 (solute carrier family 39 member 11)
- SLC39A12 (solute carrier family 39 member 12)
- SLC39A13 (solute carrier family 39 member 13)
- SLC39A14 (solute carrier family 39 member 14)
- SLC39A2 (solute carrier family 39 member 2)
- SLC39A3 (solute carrier family 39 member 3)
- SLC39A4 (solute carrier family 39 member 4)
- SLC39A5 (solute carrier family 39 member 5)
- SLC39A6 (solute carrier family 39 member 6)
- SLC39A7 (solute carrier family 39 member 7)
- SLC39A8 (solute carrier family 39 member 8)
- SLC39A9 (solute carrier family 39 member 9)
- SLC40A1 (solute carrier family 40 member 1)
- SLC41A2 (solute carrier family 41 member 2)
- SLC46A1 (solute carrier family 46 member 1)
- SLC46A3 (solute carrier family 46 member 3)
- SLC48A1 (solute carrier family 48 member 1)
- STEAP2 (STEAP2 metalloreductase)
- STEAP3 (STEAP3 metalloreductase)
- STEAP4 (STEAP4 metalloreductase)
- TF (transferrin)
- TFR2 (transferrin receptor 2)
- TFRC (transferrin receptor)
- TMEM163 (transmembrane protein 163)
- TMEM165 (transmembrane protein 165)
- TRPM2 (transient receptor potential cation channel subfamily M member 2)
- TRPM3 (transient receptor potential cation channel subfamily M member 3)
- TRPM7 (transient receptor potential cation channel subfamily M member 7)
- TTYH1 (tweety family member 1)
